# allantoicase activity

Organism: Danio rerio
Source: Gene Ontology annotations
Aspect: molecular function
Evidence codes: IEA electronic annotation

Catalysis of the reaction: allantoate + H2O = (S)-ureidoglycolate + urea.

Genes annotated directly (1):
- allc (allantoicase): enables, IEA

Identifier: GO:0004037
Synonyms: allantoine amidinohydrolase activity
Parent terms: is a hydrolase activity, acting on carbon-nitrogen (but not peptide) bonds, in linear amidines
